Organism: Mus musculus
Source: miEAA, GO Annotations indirect mature

microRNAs (29):
mmu-miR-467f mmu-miR-669e-3p mmu-miR-7b-5p mmu-miR-466q mmu-miR-1192 mmu-miR-463-5p mmu-miR-429-3p mmu-miR-200a-3p mmu-miR-466f-5p mmu-miR-466d-3p mmu-miR-495-3p mmu-miR-669c-3p mmu-miR-466n-3p mmu-miR-452-5p mmu-miR-15a-5p mmu-miR-329-3p mmu-miR-425-5p mmu-miR-200b-3p mmu-miR-1912-3p mmu-miR-181a-5p mmu-miR-541-5p mmu-miR-136-5p mmu-miR-466a-3p mmu-miR-466f-3p mmu-miR-200c-3p
mmu-miR-669f-3p mmu-miR-466i-3p mmu-miR-301b-3p mmu-miR-362-3p

microRNA set: establishment of centrosome localization (GO:0051660)
